Organism: Homo sapiens
Source: Harmonizome dataset HMDB Metabolites of Enzymes
Set type: metabolite
Association: protein-metabolite associations by manual literature curation
Measurement: association by literature curation

Genes (26):
- APOC2 (apolipoprotein C2)
- CEL (carboxyl ester lipase)
- CES1 (carboxylesterase 1)
- DGAT1 (diacylglycerol O-acyltransferase 1)
- DGAT2 (diacylglycerol O-acyltransferase 2)
- GPAT3 (glycerol-3-phosphate acyltransferase 3)
- LIPC (lipase C, hepatic type)
- LIPE (lipase E, hormone sensitive type)
- LIPF (lipase F, gastric type)
- LIPG (lipase G, endothelial type)
- LPL (lipoprotein lipase)
- MGLL (monoglyceride lipase)
- MOGAT1 (monoacylglycerol O-acyltransferase 1)
- MOGAT2 (monoacylglycerol O-acyltransferase 2)
- MOGAT3 (monoacylglycerol O-acyltransferase 3)
- MTTP (microsomal triglyceride transfer protein)
- P4HB (prolyl 4-hydroxylase subunit beta)
- PLB1 (phospholipase B1)
- PLIN4 (perilipin 4)
- PNLIP (pancreatic lipase)
- PNLIPRP1 (pancreatic lipase related protein 1)
- PNLIPRP2 (pancreatic lipase related protein 2 (gene/pseudogene))
- PNLIPRP3 (pancreatic lipase related protein 3)
- PNPLA2 (patatin like domain 2, triacylglycerol lipase)
- PNPLA3 (patatin like domain 3, 1-acylglycerol-3-phosphate O-acyltransferase)
- PNPLA4 (patatin like domain 4, phospholipase and triacylglycerol lipase)

Set: TG(22:6(4Z,7Z,10Z,13Z,16Z,19Z)/18:0/22:6(4Z,7Z,10Z,13Z,16Z,19Z))[iso3]
Link: http://www.hmdb.ca/metabolites/HMDB10556
